microRNA set: negative regulation of wound healing (GO:0061045)
Species: Mus musculus
Database: miEAA, GO Annotations indirect mature

microRNAs (24):
mmu-let-7b-5p, mmu-miR-136-5p, mmu-miR-140-5p, mmu-miR-15a-5p, mmu-miR-16-5p, mmu-miR-181a-5p, mmu-miR-19b-3p, mmu-miR-1a-3p, mmu-miR-206-3p, mmu-miR-222-3p, mmu-miR-23b-3p, mmu-miR-23b-5p, mmu-miR-24-3p, mmu-miR-27a-3p, mmu-miR-27b-3p, mmu-miR-324-3p, mmu-miR-340-5p, mmu-miR-425-5p, mmu-miR-466d-5p, mmu-miR-466i-5p, mmu-miR-466k, mmu-miR-466l-5p, mmu-miR-680, mmu-miR-7b-5p
